Organism: Candida dubliniensis CD36
Source: Gene Ontology annotations
Aspect: molecular function
Evidence codes: IEA electronic annotation

Genes annotated directly: enables, IEA (10):
AFL1, CD36_25570, HEM15, GRX3, SDH2, CD36_40350, ISU1, RIP1, COX15, YAH1

GO term: 2 iron, 2 sulfur cluster binding
Binding to a 2 iron, 2 sulfur (2Fe-2S) cluster; this cluster consists of two iron atoms, with two inorganic sulfur atoms found between the irons and acting as bridging ligands.
Identifier: GO:0051537
Synonyms: 2 Fe 2 S cluster binding; 2 iron, 2 sulphur cluster binding; 2Fe-2S cluster binding; diiron disulfide cluster binding; diiron disulphide cluster binding; iron-sulfur cluster 2Fe-2S binding
Parent terms: is a iron-sulfur cluster binding
